Gene list: Human parechovirus 1 2A
Species: Homo sapiens
Database: Enrichr library Virus-Host PPI P-HIPSTer 2020
Set type: human proteins that interact, or are predicted to interact, with a virus or viral protein
Resource: http://phipster.org/

Genes (10):
FN1, ITGA4, STAT1, GRB2, ESR1, VCAM1, STAT3, BAG3, SRC, ATM
